Organism: Homo sapiens
Source: Enrichr library Rummagene transcription factors
Set type: gene sets mined from supplementary tables of open-access papers
Resource: https://rummagene.com/

Genes (13):
CBL, CDKN2A, DDX41, EZH2, ID3, KIT, MPL, PDGFRB, PRPF8, PTPN11, SF3B1, SUZ12, U2AF1

Gene set: PMC9578211-40164 2022 328 MOESM1 ESM.docx-1-BCL6 BCL6
Study: PMC9578211
